# isopentenyl-diphosphate delta-isomerase activity

Organism: Canis lupus familiaris
Source: Gene Ontology annotations
Aspect: molecular function
Evidence codes: IBA biological aspect of ancestor; IEA electronic annotation

Catalysis of the reaction: isopentenyl diphosphate = dimethylallyl diphosphate.

Genes annotated directly (1):
- IDI1 (isopentenyl-diphosphate delta isomerase 1): enables, IEA; IBA

Identifier: GO:0004452
Synonyms: isopentenyl-diphosphate D-isomerase activity
Parent terms: is a intramolecular oxidoreductase activity, transposing C=C bonds
